Organism: Drosophila melanogaster
Source: FlyEnrichr library GO Biological Process GeneRIF
Set type: genes linked to the term through PubMed papers that mention both

Genes (12):
- Snap24 (Synaptosomal-associated protein 24kDa)
- dpp (decapentaplegic)
- Cyp6g2 (Cytochrome P450 6g2)
- Ilp2 (Insulin-like peptide 2)
- Hnf4 (Hepatocyte nuclear factor 4)
- Cyp6u1 (Cytochrome P450 6u1)
- Dad (Daughters against dpp)
- mnd (minidiscs)
- PKD (Protein Kinase D)
- Sgs3 (Salivary gland secretion 3)
- Ubx (Ultrabithorax)
- Fas2 (Fasciclin 2)

Gene set: regulation of protein secretion (GO:0050708)
